hsa-miR-581
Homo sapiens, Harmonizome dataset TargetScan Predicted Nonconserved microRNA Targets

microRNA 581. microRNAs (miRNAs) are short (20-24 nt) non-coding RNAs that are involved in post-transcriptional regulation of gene expression in multicellular organisms by affecting both the stability and translation of mRNAs. miRNAs are transcribed by RNA polymerase II as part of capped and polyadenylated primary transcripts (pri-miRNAs) that can be either protein-coding or non-coding. The primary transcript is cleaved by the Drosha ribonuclease III enzyme to produce an approximately 70-nt stem-loop precursor miRNA (pre-miRNA), which is further cleaved by the cytoplasmic Dicer ribonuclease to generate the mature miRNA and antisense miRNA star (miRNA*) products. The mature miRNA is incorporated into a RNA-induced silencing complex (RISC), which recognizes target mRNAs through imperfect base pairing with the miRNA and most commonly results in translational inhibition or destabilization of the target mRNA. The RefSeq represents the predicted microRNA stem-loop. [provided by RefSeq, Sep 2009] (NCBI Entrez Gene Database, 693166)

Link: http://www.targetscan.org/cgi-bin/targetscan/vert_70/targetscan.cgi?mirg=hsa-miR-581
Set type: microRNA
Association: target gene-microRNA associations predicted using nonconserved miRNA seed sequences
Measurement: association by computational motif search

Genes (350):
DEFB110, NSUN7, ZNF708, ADTRP, CCDC90B, CYP2C18, QDPR, SETD9, OXCT1, CCDC89, IYD, PRDX1, LRRTM4, SUPT20H, LUZP4, OPALIN, AURKA, SLC17A1, LRRC34, ZNF117, FAM124B, OMA1, PLAAT3, EGR1, SEC14L2,
UPP1, CCDC14, CLEC3A, NFS1, PIWIL1, ACSM2B, HLCS, GNB4, ZFP30, SPINT4, MPZL3, ZNF20, HOOK3, FOXD1, VWA5A, ZNF236, GNRHR, SPAST, PTGR3, ASPH, COX10, ABCE1, ZNRF3, ORC4, SELENOS,
ITGBL1, TLK1, PAIP1, UHRF1, XPOT, JADE1, THSD4, LY9, PHF8, MLLT3, NCAN, PALLD, CUL4B, USP1, DCAF1, ESRP1, ZNF528, CILP, RRP36, PDCD4, RPP30, CNP, ARHGDIB, PRXL2C, ALKAL2,
ZNF530, TMEM14C, MGAM, ODF2L, SLC6A14, KIRREL3, QRSL1, LOC100132146, SMCO1, DSE, ZNF35, GNAQ, SPAG6, SHROOM4, STEAP4, ASMT, TMEM170B, UXS1, ZNF682, NABP1, CD200, AMELX, ZNF25, PAH, STK36,
ZNF214, MTURN, LRRFIP1, AP1S2, STRN, RNF10, MAP4K4, HAUS2, CDY1B, SLC22A7, WDR55, BHLHE22, LAX1, ZNF396, MACROH2A2, TRAK1, ARHGAP6, PNP, CNTN6, EEF1A1, ZNF195, CTSO, VSIG10, PDP1, MYO15A,
STPG4, CDY1, EPHA6, FBXO33, ADAMTS15, HNRNPH3, SPON1, GALNS, ZNF480, CEACAM1, IQCJ, FCAR, RABL3, NALCN, GBA1, PYM1, BBS7, ZNG1A, ZNG1B, SMPDL3B, ZNG1F, ZNG1C, ZNG1E, CD58, ST7,
RSPO1, CFAP210, CILK1, CIMAP1A, LILRB3, USF1, PARD6G, CNGA3, MS4A4A, RSPO3, ABCA9, HERC6, DCP2, CDH19, MPV17L, ACSM2A, ZNF138, TIMP2, BTRC, TMEM187, ZC2HC1A, RAB39A, TMED10, IL21R, DYNC2LI1,
FARP1, KCNC1, SF3B2, SUPT7L, POLR1F, BAG2, GPR4, RIMOC1, DMAC1, CAPN13, CHAC2, PLG, LPAR5, CDC42EP3, NIP7, GIMAP6, BRINP2, IHO1, RBBP9, KCNA2, CPSF1, ING3, THAP1, C6orf118, CHERP,
BSPRY, BTN2A1, CCKBR, CREG2, GLYATL2, NANP, LMNA, RAB1A, ZMAT1, PLEKHG4B, FGD4, PIGV, PHLDB2, ABCC6, ITPR2, MYCBP, EEF2K, ULBP1, FCGR2A, FCGR2C, CARNMT1, ZKSCAN1, SYNM, CEP97, PARPBP,
SASS6, PLEKHM3, PPAT, ACADM, IGF1, SUPT5H, MYCL, CIB3, GSDME, LIN28A, RNF128, SPINDOC, DPY19L3, PCDHB13, SMNDC1, PTPRQ, BTN3A1, TRMT13, MACF1, JAM2, SH2D4A, UAP1L1, COL10A1, GPATCH11, SLC7A11,
GLCCI1, USP6NL, PNRC2, CCDC144A, MGME1, CIT, CACNA1A, JRK, RNF170, SPTBN1, FEM1A, CYREN, C3orf18, DCC, RSU1, ZNF880, PBRM1, VWA8, SRPRB, SEC22C, VPS45, STX17, INTS2, PEX12, BRWD1,
GJA3, RAB7A, MTMR2, EFCAB12, CEACAM8, PSEN1, ZDHHC20, SUMO4, ACY1, CXADR, CASQ2, KLHL15, GRIA1, USP48, SRPK2, TCP10L2, NUCKS1, RNF182, KIAA1217, KCNA6, SLFN13, TTI1, RAB9B, INCENP, MTNR1B,
LGR4, KIF23, ALDH1L2, TM9SF3, DICER1, TJP2, APP, TSEN2, MITF, APPBP2, PRDM8, MOAP1, SIRT5, SERPINA1, ZFAND3, NDUFA5, LOC100287036, SPATA18, PAQR9, GNB5, TRIM67, ZBED1, SETDB2, AQP5, ZBTB35,
ESRP2, PCDH15, KLHL8, TM9SF4, FSTL1, ACKR4, BATF2, ANXA13, AHCYL2, GBP2, TRAM2, ZNF451, CACNA1D, PRKN, PUS7, SOAT2, MTUS2, BLOC1S1, RNF130, SLMAP, TRIM7, RGS20, PABIR3, SIVA1, NXT1
